# myo-inositol transmembrane transporter activity (GO:0005365)

Organism: Homo sapiens
Source: miEAA, GO Annotations indirect mature

microRNAs (84):
hsa-miR-26b-5p hsa-miR-335-5p hsa-miR-6826-5p hsa-miR-17-5p hsa-miR-548j-5p hsa-miR-3609 hsa-miR-548ah-5p hsa-miR-4705 hsa-miR-877-3p hsa-miR-106b-5p hsa-miR-6893-5p hsa-miR-548c-5p hsa-miR-548am-5p hsa-miR-6808-5p hsa-miR-519d-3p hsa-miR-3611 hsa-miR-548d-5p hsa-miR-548ba hsa-miR-26a-5p hsa-miR-34b-5p hsa-miR-548o-5p hsa-miR-4465 hsa-miR-4796-3p hsa-miR-4703-5p hsa-miR-519c-3p
hsa-miR-548bb-5p hsa-miR-3942-5p hsa-miR-559 hsa-miR-526b-3p hsa-miR-6739-5p hsa-miR-1252-5p hsa-miR-548ar-5p hsa-miR-519a-3p hsa-miR-548a-5p hsa-miR-4311 hsa-miR-4496 hsa-miR-548aq-5p hsa-miR-548ak hsa-miR-449c-5p hsa-miR-2682-5p hsa-miR-940 hsa-miR-4270 hsa-miR-128-3p hsa-miR-548y hsa-miR-6511a-5p hsa-miR-519b-3p hsa-miR-3908 hsa-miR-548ad-5p hsa-miR-381-3p hsa-miR-1207-5p
hsa-miR-548ap-5p hsa-miR-4766-3p hsa-miR-570-5p hsa-miR-1910-3p hsa-miR-548ae-5p hsa-miR-548m hsa-miR-130b-3p hsa-miR-548ab hsa-miR-3148 hsa-miR-20b-5p hsa-miR-5697 hsa-miR-20a-5p hsa-miR-548au-5p hsa-miR-548b-5p hsa-miR-548ay-5p hsa-miR-548as-5p hsa-miR-4763-3p hsa-miR-548ag hsa-miR-6715b-3p hsa-miR-93-5p hsa-miR-548ai hsa-miR-548w hsa-miR-548h-5p hsa-miR-1297 hsa-miR-6754-5p
hsa-miR-4441 hsa-miR-548i hsa-miR-106a-5p hsa-miR-7-5p hsa-miR-548n hsa-miR-6715a-3p hsa-miR-183-5p hsa-miR-8066 hsa-miR-21-5p
